Charcot-Marie-Tooth disease type 6
Homo sapiens, Rat Genome Database disease ontology annotations

A Charcot-Marie-Tooth disease that is characterized by early-onset optic atrophy resulting in progressive visual loss and peripheral axonal sensorimotor neuropathy with highly variable age at onset and severity.

Identifier: DOID:0080068
Synonyms: Charcot-Marie-Tooth disease 6; CMT6; hereditary motor and sensory neuropathy type 6; hereditary motor and sensory neuropathy, type VI; hereditary motor and sensory neuropathy VI; HEREDITARY MOTOR AND SENSORY NEUROPATHY WITH OPTIC ATROPHY
Parent terms: is a Charcot-Marie-Tooth disease
Child terms with annotated genes: Charcot-Marie-Tooth Disease Type 6C (1); Charcot-Marie-Tooth Disease Type 6A (1); Charcot-Marie-Tooth Disease Type 6B (1)
Evidence codes: EXP inferred from experiment; IAGP association of genotype and phenotype; ISS sequence or structural similarity

Genes annotated directly (2):
- MFN2 (mitofusin 2): EXP from CTD; IAGP from ClinVar PMID:16043786; IAGP PMID:16437557; 4 more
- SLC25A46 (solute carrier family 25 member 46): ISS from MouseDO

Further genes annotated to more specific terms (1):
PDXK
